HMOX2 (Homo sapiens): relations recorded in MSigDB transcription factor motif sets

HMOX2 has its expression controlled by DDIT3; E4F1; PAX3; SP1.